Regulator: mmu-miR-670-5p
Species: Mus musculus
Database: RegNetwork

Targets (577):
9930038B18Rik, A330008L17Rik, A830073O21Rik, Abcc5, Abhd6, Abtb1, Acer2, Acvr2a, Adam9, Adamts14, Adamts15, Adamts4, Adcy9, Adgrg5, Adrb3, AI118078, Akap1, Akt3, Alx3, Amigo1, Amotl1, Ank1, Ankrd13b, Ankrd33b, Ankrd35,
Ankrd50, Anpep, Apba1, Apc, Arap3, Arcn1, Arel1, Arhgef10l, Arid3a, Arid3b, Arid4b, Ark2n, Arrdc4, Asic1, Asic4, Asph, Atf5, Atg4a, Atl2, Atp10d, AU019823, Aup1, Avl9, Aym1, B4galt6,
Bag4, Bak1, Bap1, Baz2a, Bbc3, Bcl2, Bcl2l12, Bdnf, Bloc1s5, Bmf, Brinp2, Brsk1, Brwd1, C130026L21Rik, C77370, Casp2, Casz1, Cbfb, Ccar1, Ccbe1, Ccdc169, Ccdc22, Ccnj, Ccnjl, Cd300lf,
Cd34, Cd59a, Cdc37l1, Cdc42bpg, Cdc42se1, Cdh12, Cdh5, Cdh7, Cdk19, Cdr2l, Ceacam1, Celf1, Celsr2, Cgn, Cgref1, Chl1, Chmp4c, Chtf8, Cmtm8, Cntnap1, Col13a1, Coprs, Coro2a, Coro2b, Cpm,
Cpne8, Cpsf6, Crb2, Crem, Csrp1, Cttnbp2, Cyb561d1, Daam1, Dagla, Dapp1, Dazap2, Dcp1a, Ddx42, Dennd5b, Dgkz, Dhrs13, Dhx33, Dio2, Dlg2, Dlgap1, Dmkn, Dnajc14, Dnal4, Dock3, Dpf2,
Dpy19l1, Dpysl4, Dram2, Dtna, Dtx4, Dus1l, Dusp6, Dusp7, Dvl2, E2f2, E2f3, Eaf1, Ebf4, Ece1, Edem1, Edn1, Efcab14, Eif1ad, Eif4e, Eif4ebp3, Elac2, Elavl4, Eloa, Emid1, Enpep,
Epha4, Ercc6, Erlin1, Esrra, Esrrg, Ets1, Etv3, Eva1a, Extl3, Fam234b, Fam53b, Fam53c, Fbxl19, Fbxo9, Fbxw4, Fchsd1, Fgd5, Fgfr2, Fhip1b, Fkbp2, Flot2, Fmn1, Fmr1, Fndc3b, Frmd5,
Fshr, Galnt14, Galnt5, Galnt7, Gas2l1, Gcnt1, Gga2, Gja1, Gjc1, Gm9799, Golga5, Gpatch8, Grhl1, Gsn, Gtpbp2, Gtpbp3, Has1, Hdc, Hddc3, Hic2, Hinfp, Hmga2, Hnrnpa2b1, Hnrnpdl, Hoxa10,
Hoxd4, Hs3st3a1, Hspa5, Htra1, Hycc2, Ier3ip1, Ifih1, Igll1, Il15ra, Ino80d, Ints15, Ipmk, Ist1, Itch, Itga7, Itga8, Itgav, Jade2, Jmjd8, Kcna1, Kcna2, Kcnc2, Kcnc3, Kcnip3, Kif1b,
Kirrel1, Klc4, Klf16, Klhl24, Klk4, Kmt5c, Knop1, Krabd3, Krt28, Krt36, Lactb, Lbh, Lclat1, Lcorl, Ldb1, Lepr, Lfng, Lhx8, Lif, Lin28a, Lin28b, Loxl1, Lpar4, Lrfn2, Lrp4,
Lrrc36, Lrrc69, Lurap1l, M6pr, Man1b1, Map2k7, Map3k1, Map3k10, Map3k11, Mapk12, Mat2a, Mcl1, Memo1, Mfhas1, Mga, Mgat4a, Mid1, Mideas, Miga1, Mindy3, Mitf, Mlec, Mlf2, Mlycd, Mmp11,
Mobp, Mreg, Mrps10, Mxra7, Myo18a, Myo9a, Myt1, Nags, Nbeal2, Ncam2, Ncan, Nckap5l, Ncor2, Necab3, Nedd9, Nefm, Nemp1, Neu1, Neurl1b, Neurl2, Nfasc, Nfib, Nfic, Nfkbib, Nhsl3,
Niban2, Nin, Ninl, Nipal4, Nme6, Nol4l, Npl, Nr6a1, Nrm, Numbl, Nup210, Oaz2, Orc2, Osbpl9, Pabpc1, Pafah1b1, Pan2, Pbx1, Pcsk7, Peak1, Peli2, Pgcka1, Phactr3, Phf20, Phldb2,
Phyhip, Pi4k2b, Pik3ca, Pipox, Plagl1, Plagl2, Plb1, Plcb3, Plekha1, Plekha8, Plekhh1, Plekhs1, Plk3, Plod3, Plpp7, Plxna4, Poc1b, Podxl, Pou4f1, Ppat, Ppfia2, Ppme1, Ppp1r37, Ppp2ca, Ppp2r5b,
Ppp2r5e, Ppp4r3a, Prdm2, Prkra, Prr11, Prrg2, Prss40, Prtg, Psmd3, Ptprj, Qki, Qsox2, Rab38, Rab6b, Rabep2, Rabl6, Rad54l2, Ralgps2, Rapgefl1, Rasgef1a, Rasl10b, Rassf3, Rbak, Rbm20, Rbm22,
Rbm24, Rbm7, Rc3h2, Reep3, Retreg2, Retreg3, Rfx5, Rfxank, Rhebl1, Rhobtb1, Rita1, Rmnd5a, Rnf144a, Rnf208, Rnf44, Rpgrip1l, Rusc2, Rybp, Samd10, Sanbr, Sap130, Sarm1, Sav1, Sbno1, Scara5,
Scn2b, Scn4b, Scn5a, Scnn1a, Scrt1, Scube1, Sebox, Sec14l2, Sel1l, Sema4b, Sema4c, Sema4d, Sephs2, Septin11, Serinc4, Serpinb7, Sertad3, Setd7, Sez6, Sgpl1, Sh3bp5l, Sh3tc2, Shtn1, Sim1, Siral2,
Slc24a2, Slc33a2, Slc35a4, Slc35e4, Slc39a1, Slc39a7, Slc39a9, Slc46a3, Slc4a10, Slc67a2, Slc68a1, Slc71a2, Slc7a2, Slc8a2, Slco2a1, Slco3a1, Slitrk6, Smarcd2, Smg1, Smurf1, Snx18, Snx27, Soat2, Sp1, Sp3,
Speg, Spns3, Spsb4, Sptb, Srf, Srrm3, Srsf6, Ss18, Sstr3, St18, St6galnac6, St8sia4, Stard13, Stat3, Stk16, Stoml1, Stx3, Supt16, Suv39h1, Syde2, Syvn1, Szrd1, Tacc2, Tada3, Taf12,
Taf5l, Taf9b, Tanc2, Tardbp, Taz, Tbc1d1, Tbc1d17, Tcam1, Tdg, Tead2, Tead4, Tent5c, Tert, Tet2, Tet3, Tfdp2, Tgfbr1, Tgoln1, Them6, Thop1, Tle3, Tmed9, Tmem116, Tmem120b, Tmem132e,
Tmem135, Tmem168, Tmem201, Tmprss13, Tmtc2, Tnfaip3, Tnfsf4, Tnrc18, Tnrc6b, Tor2a, Traf6, Treml1, Treml6, Triap1, Trib2, Trim71, Tsen54, Tspan12, Tspan14, Tssk4, Tubg1, Txnrd1, Uba7, Ube2g1, Ube2l3,
Ube2r2, Ube2u, Ubn1, Ubn2, Ubr7, Ugt1a6a, Ulk3, Unc5c, Uqcrfs1, Usp2, Usp37, Usp38, Vdr, Vezf1, Vps37b, Vsir, Vstm2b, Vtcn1, Wars1, Wfdc6a, Wfdc6b, Wiz, Wnk1, Wwox, Xkr7,
Xlr4b, Xpo7, Yes1, Yod1, Ypel2, Zbtb34, Zbtb37, Zcchc8, Zdhhc7, Zdhhc9, Zfp148, Zfp281, Zfp385a, Zfp511, Zfp518a, Zfp523, Zfp62, Zfp655, Zfp687, Zfp691, Zfp697, Zfp704, Zfp827, Znrf1, Znrf3,
Zswim5, Zswim6
